Organism: Macaca mulatta
Source: Gene Ontology annotations
Aspect: molecular function
Evidence codes: IBA biological aspect of ancestor; IEA electronic annotation

Genes annotated directly (8):
- ASPG (asparaginase): enables, IEA
- F6TCP3: enables, IBA; IEA
- LCAT (lecithin-cholesterol acyltransferase): enables, IEA
- LOC717517 (group 10 secretory phospholipase A2): enables, IEA
- PAFAH1B2 (platelet activating factor acetylhydrolase 1b catalytic subunit 2): enables, IEA; IBA
- PAFAH1B3 (platelet activating factor acetylhydrolase 1b catalytic subunit 3): enables, IBA; IEA
- PAFAH2 (platelet activating factor acetylhydrolase 2): enables, IEA; IBA
- PLA2G7 (phospholipase A2 group VII): enables, IEA; IBA

GO term: 1-alkyl-2-acetylglycerophosphocholine esterase activity
Catalysis of the reaction: a 1-O-alkyl-2-acetyl-sn-glycero-3-phosphocholine + H2O = 1-O-alkyl-sn-glycero-3-phosphocholine + acetate + H+.
Identifier: GO:0003847
Synonyms: 1-alkyl-2-acetyl-sn-glycero-3-phosphocholine acetohydrolase activity; 2-acetyl-1-alkylglycerophosphocholine esterase activity
Parent terms: is a carboxylic ester hydrolase activity
